GO term: negative regulation of interleukin-10 production
Species: Gallus gallus
Database: Gene Ontology annotations
Description: Any process that stops, prevents, or reduces the frequency, rate, or extent of interleukin-10 production.
Identifier: GO:0032693
Synonyms: down regulation of interleukin-10 production; down-regulation of interleukin-10 production; downregulation of interleukin-10 production; negative regulation of IL-10 production
Parent terms: is a negative regulation of cytokine production; is a regulation of interleukin-10 production
Regulates: negatively regulates interleukin-10 production
Aspect: biological process
Evidence codes: IEA electronic annotation

Genes annotated directly: involved in, IEA (4):
DLL1 IL12B THBS1 TNFRSF21
